ASPIRIN
Homo sapiens, Harmonizome dataset DGIdb Drug Targets 2026

Link: https://dgidb.org/results?searchType=drug&searchTerms=ASPIRIN
Set type: drug
Association: protein-drug associations by data aggregation and curation
Measurement: association by data aggregation

Genes (86):
- UGDH (UDP-glucose 6-dehydrogenase)
- FSIP1 (fibrous sheath interacting protein 1)
- CEP68 (centrosomal protein 68)
- ZBTB22 (zinc finger and BTB domain containing 22)
- CYP4F11 (cytochrome P450 family 4 subfamily F member 11)
- TMEM196 (transmembrane protein 196)
- SLC30A9 (solute carrier family 30 member 9)
- EYA1 (EYA transcriptional coactivator and phosphatase 1)
- TAPBP (TAP binding protein)
- B4GALT2 (beta-1,4-galactosyltransferase 2)
- MYOM2 (myomesin 2)
- NECAB1 (N-terminal EF-hand calcium binding protein 1)
- TSPEAR (thrombospondin type laminin G domain and EAR repeats)
- CDH15 (cadherin 15)
- F13A1 (coagulation factor XIII A chain)
- KRTAP10-4 (keratin associated protein 10-4)
- WDR24 (WD repeat domain 24)
- AGAP3 (ArfGAP with GTPase domain, ankyrin repeat and PH domain 3)
- ECHS1 (enoyl-CoA hydratase, short chain 1)
- EFR3A (EFR3 homolog A)
- COL26A1 (collagen type XXVI alpha 1 chain)
- FCER1G (Fc epsilon receptor Ig)
- JMJD8 (jumonji domain containing 8)
- HLA-DPB1 (major histocompatibility complex, class II, DP beta 1)
- CHIA (chitinase acidic)
- ZDHHC3 (zDHHC palmitoyltransferase 3)
- GP6 (glycoprotein VI platelet)
- LTC4S (leukotriene C4 synthase)
- LPA (lipoprotein(a))
- IRS2 (insulin receptor substrate 2)
- NAT1 (N-acetyltransferase 1)
- SLC6A12 (solute carrier family 6 member 12)
- CYP4F2 (cytochrome P450 family 4 subfamily F member 2)
- IL4 (interleukin 4)
- CDH13 (cadherin 13)
- PLCG1 (phospholipase C gamma 1)
- ME3 (malic enzyme 3)
- TNFRSF11A (TNF receptor superfamily member 11a)
- ITGA2B (integrin subunit alpha 2b)
- HMOX1 (heme oxygenase 1)
- F2R (coagulation factor II thrombin receptor)
- TLR3 (toll like receptor 3)
- CYP24A1 (cytochrome P450 family 24 subfamily A member 1)
- HLA-DQB1 (major histocompatibility complex, class II, DQ beta 1)
- SST (somatostatin)
- GC (GC vitamin D binding protein)
- PLA2G4A (phospholipase A2 group IVA)
- TBXAS1 (thromboxane A synthase 1)
- COL18A1 (collagen type XVIII alpha 1 chain)
- NAT2 (N-acetyltransferase 2)
- THRA (thyroid hormone receptor alpha)
- UGT1A6 (UDP glucuronosyltransferase family 1 member A6)
- TSC1 (TSC complex subunit 1)
- PTGER3 (prostaglandin E receptor 3)
- AGT (angiotensinogen)
- AFP (alpha fetoprotein)
- HGF (hepatocyte growth factor)
- CYP2C8 (cytochrome P450 family 2 subfamily C member 8)
- NOS3 (nitric oxide synthase 3)
- ASIC3 (acid sensing ion channel subunit 3)
- FAS (Fas cell surface death receptor)
- PTGS1 (prostaglandin-endoperoxide synthase 1)
- PTGIR (prostaglandin I2 receptor)
- FGF2 (fibroblast growth factor 2)
- PTH (parathyroid hormone)
- GFAP (glial fibrillary acidic protein)
- DDIT3 (DNA damage inducible transcript 3)
- NRG1 (neuregulin 1)
- COX8A (cytochrome c oxidase subunit 8A)
- PTGS2 (prostaglandin-endoperoxide synthase 2)
- HLA-DRB1 (major histocompatibility complex, class II, DR beta 1)
- NTRK1 (neurotrophic receptor tyrosine kinase 1)
- TGFB1 (transforming growth factor beta 1)
- GSTP1 (glutathione S-transferase pi 1)
- ACE (angiotensin I converting enzyme)
- PTGER2 (prostaglandin E receptor 2)
- CXCL8 (C-X-C motif chemokine ligand 8)
- HMGCR (3-hydroxy-3-methylglutaryl-CoA reductase)
- TNF (tumor necrosis factor)
- ADORA1 (adenosine A1 receptor)
- PIK3CA (phosphatidylinositol-4,5-bisphosphate 3-kinase catalytic subunit alpha)
- PPARG (peroxisome proliferator activated receptor gamma)
- CYP2D6 (cytochrome P450 family 2 subfamily D member 6 (gene/pseudogene))
- CYP1A2 (cytochrome P450 family 1 subfamily A member 2)
- CYP2C9 (cytochrome P450 family 2 subfamily C member 9)
- CYP3A4 (cytochrome P450 family 3 subfamily A member 4)
